Organism: Sus scrofa
Source: Gene Ontology annotations
Aspect: molecular function
Evidence codes: IBA biological aspect of ancestor; IEA electronic annotation

Genes annotated directly (2):
- TRMT9B (tRNA methyltransferase 9B (putative)): enables, IBA
- ALKBH8 (alkB homolog 8, tRNA methyltransferase): enables, IEA; IBA

GO term: tRNA (5-carboxymethyluridine(34)-5-O)-methyltransferase activity
Catalysis of the reaction: 5-(carboxymethyl)uridine34 in tRNA + S-adenosyl-L-methionine = 5-(2-methoxy-2-oxoethyl)uridine34 in tRNA + S-adenosyl-L-homocysteine. The methylation occurs on the modified base.
Identifier: GO:0106335
Parent terms: is a tRNA (uridine) methyltransferase activity
